Organism: Homo sapiens
Source: Harmonizome dataset DISEASES Text-mining Gene-Disease Association Evidence Scores
Set type: disease
Association: gene-disease associations from automated text-mining of biomedical literature
Measurement: association by text-mining

Genes (10):
PDYN CDX2 CCK KRT20 KRT7 CDKN2A TP53 KRAS GAST HRAS

Gene set: nasal cavity adenocarcinoma
A nasal cavity carcinoma that derives_from epithelial cells of glandular origin. (Human Disease Ontology, DOID_4930)
